Disease: ischemic stroke
Species: Danio rerio
Database: Alliance of Genome Resources disease annotations
Description: A stroke that is characterized by a blood clot in a blood vessel blocking blood flow to the brain.
Identifier: DOID:0051062
Parent terms: is a stroke
Evidence codes: IEA electronic annotation

Associated genes (3):
- grin1a (glutamate ionotropic receptor NMDA type subunit 1a): implicated via orthology, IEA based on Grin1 (Rno)
- grin3a (glutamate ionotropic receptor NMDA type subunit 3A): marker via orthology, IEA based on Grin3a (Rno)
- ppp2cab (protein phosphatase 2 catalytic subunit alpha b): marker via orthology, IEA based on Ppp2ca (Rno)
